GO0019538 protein metabolic process
Mus musculus, miEAA, miRWalk GO mature

microRNAs (4):
mmu-let-7b-5p, mmu-miR-124-3p, mmu-miR-184-3p, mmu-miR-340-5p
